ZNF251 (zinc finger protein 251)
Homo sapiens, ChEA3 tissue library, colon

Content: genes co-expressed with the factor in samples of this tissue

Co-expressed genes (300):
STK36, PJVK, SRSF11, TUBG2, SFSWAP, CEP95, DRC4, TIAL1, CNTROB, DOCK3, NPIPA1, CAPRIN2, MPP3, CPSF1, TJAP1, MAPK12, FNBP4, NASP, SNAPC4, AC093838.4, SIN3B, HNRNPDL, RHPN1, ASXL1, GOLGA8B,
LRSAM1, ENTREP3, PABPC1L, PRAME, CPNE7, CCNL2, MUM1, POU6F1, DPH7, SLC41A1, WASF1, TP53BP1, LCAT, POLG2, PKD1P6, TLCD5, CSPP1, METTL3, LUC7L3, MLLT10, SUGP2, TRMT1, CDH24, ARHGEF10, KLHDC4,
ZNF202, TAF1C, TNPO2, ISYNA1, CHRD, ILF3, TOP1MT, TBCD, B4GALNT1, HGS, MAPK15, KAT2A, NRDC, GRIN2C, NRBP2, EPN2, PAXBP1, PRSS53, RBFOX2, ANKS3, NKIRAS1, HNRNPH1, DDX11, LAMA5, PRPF40B,
PLEKHH3, UPF3A, PARP6, SGSM2, ASIC3, CCDC74B, DDX55, SS18L1, GLIS2, TRIM6, DDX42, WHRN, EXOSC9, LRRC39, CUTC, ANO8, GTF3C1, CTB-50L17.10, SRRT, MTSS2, GTPBP3, FBF1, QRICH2, ZNF34, NAF1,
TONSL, SETD5, INPP5E, CCDC78, OGA, TEX10, ACTR5, RRP7BP, PSIP1, PELP1, RBBP6, LTBP3, RP4-800G7.2, NPHP4, POMGNT1, ASIC1, SEC31B, ANKRD13B, ATXN7L2, ATP2A1, DDX51, LYG1, PKN3, ARHGAP39, PLEKHG5,
PABPC4, HSF2, ZNF354A, LUC7L2, PIDD1, AC004985.12, IGF2BP3, KRI1, MAPT, CACNA1B, PGBD1, KLHL17, EZH2, RP11-159D12.5, FUS, METAP1D, DCAF13, ABCA11P, AIRIM, BTG3, PARP2, PRPF3, ASB1, WDR27, GABBR1,
SLC4A3, EHBP1, NYAP1, ARHGAP29, CLDND1, XAB2, CIBAR1, TMEM132A, MAP3K12, RNPS1, RPRD1A, RGS20, OTX1, POMT2, IPO9, ERCC2, CIP2A, GAMT, PIP5K1A, NLGN2, BCORL1, PPP1R1C, TECTA, BRD9, RNF214,
MYO19, NUP85, POLE, NOP2, TGIF1, CLK2, PCGF6, SLC25A36, CLTCL1, FXR1, CTNNAL1, KLHL29, CSNK1E, CAD, EGFL8, DROSHA, HERC2P9, PIEZO1, SFPQ, SHOX2, RP11-788A1.1, DBN1, SYCP2L, STX2, HSF1,
HMGXB3, NUMBL, TNNT1, TNRC6A, NBPF15, GDPD5, WDR75, KLC2, TAFA3, MSH5, ZBTB40, LRRC14, BOP1, FSCN1, ADGRB1, DBF4B, DMWD, DCBLD2, ADGRB2, GBX1, FAAHP1, MYH15, TUT4, EXTL2, GOLGA6L9,
KLC1, MOSMO, CDC16, YBX3, ZDHHC8, LMX1B, GNB3, AC006014.8, FOXD4L5, GTF2H4, DDX5, EEF1D, RECQL4, NAP1L1, LDB1, ACIN1, PTOV1, U2SURP, SAFB2, DBNDD1, TERF2, ACD, MASP2, CEP131, RSL1D1,
SACS, PTK2, ATAD3B, GNPDA2, YJEFN3, GOLGA8K, AMZ2, PNN, B4GALNT4, RANP4, FOXC1, NBPF8, UTP4, RNF182, ARHGEF4, ANKRD29, RBM26, DXO, MTA1, DDX10, OTUD3, ZDHHC11, KRABD4, CROCC, ZC2HC1A,
ZKSCAN8, RP11-451F20.1, MTHFD1L, SMPD4, ENDOV, ACBD6, ANKRD24, TMEM74B, FRMD5, ANAPC4, CC2D2A, KIFC3, SLC4A2, FANCG, HNRNPD, DAGLB, SRSF7, INTS11, MDC1, AKAP8L, ARMC12, DRC2, TGM1, TRIM46, AP3M2
